GO term: regulation of flavonol biosynthetic process
Species: Arabidopsis thaliana
Database: Gene Ontology annotations
Description: Any process that modulates the frequency, rate or extent of flavonol biosynthetic process.
Identifier: GO:1900384
Parent terms: is a regulation of flavonoid biosynthetic process
Regulates: regulates flavonol biosynthetic process
Child terms with annotated genes: positive regulation of flavonol biosynthetic process (3)
Aspect: biological process
Evidence codes: IMP mutant phenotype

Genes annotated directly (2):
- GSTF12 (glutathione S-transferase phi 12): acts upstream of or within, IMP PMID:22201047
- MYB7 (myb domain protein 7): acts upstream of or within, IMP PMID:24319076

Further genes annotated to more specific terms (3):
- MYB11 (myb domain protein 11)
- MYB111 (myb domain protein 111)
- MYB12 (myb domain protein 12)
